Hepatic Echinococcosis
Mus musculus, Rat Genome Database disease ontology annotations

Liver disease caused by infections with parasitic tapeworms of the genus ECHINOCOCCUS, such as Echinococcus granulosus or Echinococcus multilocularis. Ingested Echinococcus ova burrow into the intestinal mucosa. The larval migration to the liver via the PORTAL VEIN leads to watery vesicles (HYDATID CYST).

Identifier: DOID:9006925
Synonyms: echinococcosis of liver; Hepatic Echinococcoses; Hepatic Hydatid Cyst; Hepatic Hydatid Cysts; Hepatic Hydatidosis; liver echinococcus
Parent terms: is a echinococcosis; is a Parasitic Liver Diseases
Child terms with annotated genes: alveolar echinococcosis (5)
Evidence codes: IEP expression pattern; ISO sequence orthology

Genes annotated directly (3):
- Cd274 (CD274 antigen): IEP PMID:25907244
- Igf2 (insulin-like growth factor 2): ISO PMID:12927688
- Pdcd1 (programmed cell death 1): IEP PMID:25907244

Further genes annotated to more specific terms (4):
- H2-Ab1 (histocompatibility 2, class II antigen A, beta 1)
- Timd4 (T cell immunoglobulin and mucin domain containing 4)
- Tlr2 (toll-like receptor 2)
- H2-Eb1 (histocompatibility 2, class II antigen E beta)
